microRNA set: negative regulation of telomere maintenance via telomerase
Species: Homo sapiens
Database: miEAA, miRPathDB GO Biological process mature

microRNAs (5):
- hsa-miR-186-5p
- hsa-miR-190a-3p
- hsa-miR-410-3p
- hsa-miR-4747-3p
- hsa-miR-96-5p
